# WAY-385540

Organism: Homo sapiens
Source: Probes & Drugs

Targets (8):
- ALDH1A1 (aldehyde dehydrogenase 1 family member A1): biochemical pActivity 4.5
- CASP1 (caspase 1): biochemical pActivity 4.8
- GLA (galactosidase alpha): biochemical pActivity 4.45
- HPGD (15-hydroxyprostaglandin dehydrogenase): biochemical pActivity 4.65
- HSD17B10 (hydroxysteroid 17-beta dehydrogenase 10): biochemical pActivity 4.6
- KDM4E (lysine demethylase 4E): biochemical pActivity 4.6
- LEF: biochemical pActivity 4.9
- PTPN11 (protein tyrosine phosphatase non-receptor type 11): biochemical pActivity 5.35
